Sciatic Neuropathy
Homo sapiens, Enrichr library DisGeNET

Set type: genes associated with a disease
Resource: https://www.disgenet.org

Genes (94):
MPZ, MIR96, NOS1AP, NEFL, BDNF, RAN, RARB, CALCA, NF1, MC4R, PDGFRA, PCNA, RANGAP1, FGFR1, MMP9, TNFRSF1A, DBN1, RARA, HMOX1, GFRA1, CCL2, PMP22, MYH4, CREB1, MAG,
KCNJ11, PTAFR, IL6R, PLAT, CDKN1B, CYP17A1, PPARGC1A, REG3A, KCNJ8, NFKBIA, IL10, PDGFRB, OPRL1, GDNF, HMGB1, NRG1, PCSK5, IL6, CNR2, SNW1, TNFRSF1B, NLGN2, CX3CR1, SOD1, CAV1,
IL1B, RANBP1, NEFM, NGFR, HRH3, RXRA, QARS, C3, APOA1, GFRA3, SERPINE1, CCL5, KARS1, TLR4, RGMA, TNF, ELAVL4, ABCC9, KCNC4, RPSA, CRCP, MTOR, RCHY1, SLC17A7, MAP2,
NTS, ABCC8, BDKRB2, ICAM1, CAT, PLAU, SCN10A, HSD3B1, NEFH, PTN, SLC17A8, BDKRB1, CACNA1D, NLGN3, JAM3, AGT, CYP11A1, APOE, CRH
